Gene set: Nephrin family interactions
Species: Homo sapiens
Database: Harmonizome dataset Reactome Pathways 2024
Link: https://reactome.org/PathwayBrowser/#/R-HSA-373753
Set type: pathway
Association: protein-pathway associations from curated pathways
Measurement: association by literature curation

Genes (23):
- ACTN1 (actinin alpha 1)
- ACTN2 (actinin alpha 2)
- ACTN3 (actinin alpha 3)
- ACTN4 (actinin alpha 4)
- CASK (calcium/calmodulin dependent serine protein kinase)
- CD2AP (CD2 associated protein)
- FYN (FYN proto-oncogene, Src family tyrosine kinase)
- IQGAP1 (IQ motif containing GTPase activating protein 1)
- KIRREL1 (kirre like nephrin family adhesion molecule 1)
- KIRREL2 (kirre like nephrin family adhesion molecule 2)
- KIRREL3 (kirre like nephrin family adhesion molecule 3)
- MAGI2 (membrane associated guanylate kinase, WW and PDZ domain containing 2)
- NCK1 (NCK adaptor protein 1)
- NCK2 (NCK adaptor protein 2)
- NPHS1 (NPHS1 adhesion molecule, nephrin)
- NPHS2 (NPHS2 stomatin family member, podocin)
- PIK3CA (phosphatidylinositol-4,5-bisphosphate 3-kinase catalytic subunit alpha)
- PIK3CB (phosphatidylinositol-4,5-bisphosphate 3-kinase catalytic subunit beta)
- PIK3R1 (phosphoinositide-3-kinase regulatory subunit 1)
- PIK3R2 (phosphoinositide-3-kinase regulatory subunit 2)
- SPTAN1 (spectrin alpha, non-erythrocytic 1)
- SPTBN1 (spectrin beta, non-erythrocytic 1)
- WASL (WASP like actin nucleation promoting factor)
